Organism: Homo sapiens
Source: Enrichr library Jensen DISEASES
Set type: genes associated with a disease
Resource: http://diseases.jensenlab.org/

Genes (9):
- VEGFA (vascular endothelial growth factor A)
- FANCG (FA complementation group G)
- ICAM1 (intercellular adhesion molecule 1)
- KCNMA1 (potassium calcium-activated channel subfamily M alpha 1)
- RS1 (retinoschisin 1)
- MRAP (melanocortin 2 receptor accessory protein)
- PDE6A (phosphodiesterase 6A)
- INS (insulin)
- IL6 (interleukin 6)

Set: Macular retinal edema
